MPO Gene-Phenotype Associations
Organism: Mus musculus (genes given as human orthologs)
Source: Harmonizome
observed phenotypes of transgenic mice collected from mouse phenotyping studies

## intestinal/bowel diverticulum
a pouch or sac protruding from the intestinal or bowel wall (Mammalian Phenotype Ontology, MP_0003262)
Genes: SMTN

## pancreas necrosis
morphological changes resulting from pathological death of pancreas tissue; usually due to irreversible damage (Mammalian Phenotype Ontology, MP_0009148)
Genes: MEN1, PTGS2, SCGB1A1

## vesicovaginal fistula
The presence of a fistula connecting the urinary bladder to the vagina. (Human Phenotype Ontology, HP_0001586)
Genes: HOXA13

## esophageal inflammation
Genes: SHARPIN

## vitreal fibroplasia
production of excess fibrous tissue in the vitreous body of the eye (Mammalian Phenotype Ontology, MP_0003381)
Genes: COL4A1, LAMA1, LARGE1, RPGRIP1

## platyspondylia
Genes: COL2A1, HAPLN1, SLC35D1

## hypocapnia
Abnormally reduced blood carbon dioxide (CO2) level. (Human Phenotype Ontology, HP_0012417)
Genes: HIF1AN, SOD2

## vaginal inflammation
Genes: EPHA1, GATA5

## ocular distichiasis
presence of a double row of eyelashes on an eyelid, one or both of which are turned in against the eyeball (Mammalian Phenotype Ontology, MP_0004095)
Genes: FOXC2

## ecchymosis
Genes: SCG5

## hemosiderinuria
The presence of hemosiderin in the urine. (Human Phenotype Ontology, HP_0012543)
Genes: CD59

## retrognathia
An abnormality in which the mandible is mislocalised posteriorly. (Human Phenotype Ontology, HP_0000278)
Genes: CASK, COL2A1, TCOF1, TGFB2

## perineal fistula
The presence of a fistula between the bowel and the perineum. (Human Phenotype Ontology, HP_0004871)
Genes: GATA5

## otocephaly
a structural anomaly of the head consisting of absence or malformation of the lower jaw and the ears united or closely approaching below the face (Mammalian Phenotype Ontology, MP_0009578)
Genes: OTX2, PGAP1

## oroticaciduria
A pyrimidine metabolic disorder that is characterized by an excessive secretion of orotic acid in urine. (Human Disease Ontology, DOID_0050833)
Genes: HNF1A, OAT, OTC

## dystocia
slow or difficult delivery of offspring and/or placenta (Mammalian Phenotype Ontology, MP_0004514)
Genes: B4GALT1, KPNA1, NRK, RLN1

## aerophagia
excessive swallowing of air or gas (Mammalian Phenotype Ontology, MP_0010994)
Genes: ANO1, DLX6, SIM2, TSHZ1

## brachypodia
abnormally short feet (Mammalian Phenotype Ontology, MP_0002772)
Genes: ACAN, CHSY1, GDF5, HMGA2, SFRP2

## hyposulfatemia
abnormally low concentration of sulfate in the circulating blood (Mammalian Phenotype Ontology, MP_0002853)
Genes: SLC13A1, SLC26A1

## testis inflammation
Genes: KIF1C

## ovotestis
A hermaphrodite gonad (as in some scale insects). (BRENDA Tissue and Enzyme Source Ontology, BTO_0000981)
Genes: FGF9, MAP3K4, NR0B1, SRY

## phototoxicity
condition caused by overexposure to UV light or from the combination of exposure to specific wavelengths and a phototoxic substance (Mammalian Phenotype Ontology, MP_0005653)
Genes: ABCG2, ERCC5

## dacryocytosis
presence of teardrop-shaped red blood cells (Mammalian Phenotype Ontology, MP_0010176)
Genes: NCKAP1L, TTC7A

## hydrometra
an accumulation in the uterine lumen of normal secretions that ordinarily drain from the body but are retained when the cervix or vagina is significantly or completely closed (Mammalian Phenotype Ontology, MP_0009709)
Genes: CDKN1C, DACT1

## epididymal inflammation
local accumulation of fluid, plasma proteins, and leukocytes in the elongated structure connected to the posterior surface of the testis that transports, stores, and matures spermatozoa between testis and vas deferens (Mammalian Phenotype Ontology, MP_0003596)
Genes: IDO1, LHCGR, RELB

## dyskeratosis
premature keratinization in individual epithelial cells that have not reached the keratinizing surface layer; dyskeratotic cells generally become rounded and they may break away from adjacent cells and fall off (Mammalian Phenotype Ontology, MP_0009563)
Genes: DKC1

## syringomyelia
Genes: NFIA

## epidermal necrosis
morphological changes resulting from pathological death of the epidermal layer of skin; usually due to irreversible damage (Mammalian Phenotype Ontology, MP_0001220)
Genes: FAS, RELA, SLC27A4, SMN1, TTC7A

## hyperchromasia
increased capacity of a cell to stain with dye; usually refers to staining of cell nuclei with hematoxylin (Mammalian Phenotype Ontology, MP_0002814)
Genes: ANK1, EXOC6, HK1, SLC4A1

## positive geotaxis
mice, when placed on a downward on a slanting grid, walk down without turning around, or exhibit a delay in turning around, whereas wild type mice will always turn around and walk upward (Mammalian Phenotype Ontology, MP_0005356)
Genes: CANX, DST, FOXP2, JAG1, NDUFS4, RND3

